# iodotyrosine deiodinase activity

Organism: Xenopus tropicalis
Source: Gene Ontology annotations
Aspect: molecular function
Evidence codes: IEA electronic annotation

Catalyzes the reaction: 2 iodide + L-tyrosine + 2 NADP+ = 3,5-diiodo-L-tyrosine + H+ + 2 NADPH. Note that this activity has only been demonstrated in the direction of 3-deiodination. 3-bromo-L-tyrosine and 3-chloro-L-tyrosine can also be used as substrates.

Genes annotated directly (1):
- iyd (iodotyrosine deiodinase): enables, IEA

Identifier: GO:0140616
Parent terms: is a oxidoreductase activity, acting on X-H and Y-H to form an X-Y bond
